Junctional epidermolysis bullosa with pyloric atresia ORPHA:79403
Homo sapiens, Enrichr library Orphanet Augmented 2021

Set type: genes associated with a disease
Resource: http://www.orphadata.org/

Genes (102):
ADGRG6, AHNAK2, ALDH1A3, ALS2CL, AMOTL2, ANO1, AP1M2, ARHGEF16, ARHGEF28, ATP2C2, B3GNT3, BTC, C19orf33, C1orf116, CARD10, CBLC, CD9, CLDN1, CLDN4, COL17A1, DAB2IP, DDR1, DOCK1, DSP, EFNA1,
EGFR, EHF, EPHA2, EPS8L2, ERBB2, ESRP1, EVPL, F3, FERMT1, FGFBP1, FLNB, FOXQ1, FXYD3, GJB3, GJB4, GJB5, GPR39, GRB7, HR, IL20RA, IL22RA1, ITGA2, ITGA3, ITGA6, ITGB4,
ITGB6, JAG1, KIAA1217, KIAA1671, KLF5, KRT15, KRT19, KRT6A, KRT80, LAD1, LAMA3, LAMA5, LAMB3, LAMC2, LRRC1, MAL2, MALL, MET, MISP, MST1R, MTUS1, MYO5B, MYOF, NHSL3, NTN4,
PCDH1, PERP, PKP3, PPL, PRSS22, PTPRF, PTPRK, RHOD, RIPK4, S100A14, S100A16, SACK1B, SCEL, SCNN1A, SDC1, SDR16C5, SERPINB5, SFN, SH3D19, SH3RF2, SLC44A3, TACSTD2, TINAGL1, TM4SF1, TRIM29,
TSPAN1, YAP1
